regulation of protein transport (GO:0051223)
Drosophila melanogaster, FlyEnrichr library GO Biological Process GeneRIF

Set type: genes linked to the term through PubMed papers that mention both

Genes (10):
aop, Arp1, cno, Cog7, fkh, me31B, osk, Rab1, Rap1, sau
